Organism: Caenorhabditis elegans
Source: WormEnrichr library Phenotypes WormBase 2018
Set type: genes associated with a phenotype

Genes (25):
cbs-1 cye-1 eat-20 emb-26 emb-34 eps-8 gld-2 gld-3 H30A04.2 hut-1 lmp-1 lrr-1 neg-1 pad-2 piga-1 pos-1 rba-1 rev-1 rpn-8 sma-5 tbc-2 txdc-9 tyms-1 vps-16 vps-41

Gene list: gut granule development variant WBPhenotype:0000103
